# Receptor

Organism: Homo sapiens
Source: Human Protein Atlas

Genes (1531):
CXCR2 TAS2R31 OR10G4 TNFRSF9 GPR34 NR1H2 CD40 FFAR3 OR2C3 LRP2 FCAR GRIN2D OR2AJ1 NOTCH4 OR5AC2 OR4S1 DGCR2 C3AR1 TRPM1 LRP10 S1PR5 FZD7 CLDN6 OR7A10 GFRA1
GFRA4 VSIR GRIA2 EPHB4 LTK ATP6AP2 ADGRL1 TNFRSF10A PRLR GLP1R OR6X1 IL5RA P2RY11 OR9A4 TRAV30 CYSLTR2 OPN3 ITGA2 RHO OR2T10 GP2 PVR ZP2 ITGB1 NR2F2
OPRM1 OR2H1 OR2Y1 OR52N2 OR8D2 TAAR5 OR11A1 IL9R GPR75 NTRK2 GALR3 PTGER1 GABRB2 ITGB7 MS4A14 OR4K15 P2RY10 MYH10 OR6V1 OR52H1 NR1H4 GPR19 IL22RA2 GPR152 MRGPRX4
OR6C2 GRIN2A PTGDR2 OPN1MW3 SSC5D STAB1 OR2G6 LTB4R2 M6PR TNFRSF13C TFRC HTR3A OR8K5 CHRM4 CD244 P2RX3 NPBWR2 EPHA8 OR4K13 OR4D6 TRBV6-7 PDGFRB KLRC2 OR51F2 TGFBR3
IFNAR2 TRAV14DV4 CRY1 OR5B3 AGER RAMP3 OR10H4 OR14C36 CHRNA7 ESR2 IFNLR1 IFNGR1 TRAV19 LILRB5 NR4A1 LRP6 SLC3A2 OR8B8 IL27RA LGR6 OR1L1 DAG1 TRAV9-1 GPR153 GPR3
ROR2 RARA GPR62 RGR OR8U1 NRP2 TRBV10-2 KLRD1 OR6Q1 CMKLR2 OR2H2 FZD6 LILRA2 GPR22 OR2L3 IL11RA TFR2 OR2J3 OR14A2 SRA1 GRM7 GPR87 IL6R HTR3E PLXNA4
OR1B1 TAS1R3 PAQR9 NCAM1 ITGAL NRP1 GPR32 OR6C6 IMPG1 NR4A2 OR10A5 OR7G3 SCTR OR10H1 OR1N2 ATRN VN1R2 C5AR2 OR4F6 MUSK OR11H6 OR1A1 TAS2R46 TNFRSF1B FOLR2
ANPEP F2RL3 OR5AR1 GPR88 OR4B1 GPR132 OR4F16 FOLR1 CHRNG OR6P1 KIT GRIN3A TRBV4-1 CNR2 OR51B6 GRM6 ITPR1 OR5M3 OR4X2 TAS2R7 HTR3B GABRA4 PKHD1L1 OR7D2 OR2M5
FCRL6 GPR171 RYR1 TAS2R38 RXFP3 SLC52A2 HTR1D TNFRSF6B CXADR NR1D2 TRBV7-6 PILRB CUBN TRDC RXFP2 FFAR1 ADGRA3 OR2AP1 OR52E4 CRY2 OR6A2 RPSA OR5F1 C1orf116 RYR2
CHRNA4 GRIN1 ALK OR10D3 KIR2DL3 OR2T33 NTSR2 TAS2R16 GPR139 KISS1R FFAR2 OR11H12 FGFR2 OR7G2 RIPK4 IL33R MCHR1 OR2A25 CD180 IL17RB P2RX2 OR2T34 EPHB2 OR2L8 TNFRSF10B
OR1N1 ACVR1 PTPRT NR1I3 GPR183 TGFBR2 OR5AS1 TLR7 HTR1B OR10J5 OR51T1 LRP4 CD79B OR10P1 GALR2 RXRG IL23R TRAV12-1 PGRMC2 CXCR5 TRPM5 CDHR3 ERBB3 LIFR RXRB
MYH9 LPAR3 TRBV6-1 CHRNA1 OR6T1 OR5M8 IL17RD CCR1 OR10V1 ADGRL2 PROCR CD69 CD300A PTH2R IL1R1 FLT4 OR2A14 IL7R OR10K1 SLAMF1 TRBJ1-6 TRBJ1-3 OR5AN1 GPR119 TRGV2
S1PR2 TBXA2R IL20RB ZP4 SORT1 TNFRSF4 TRBV23-1 OR11H2 PDGFRA TRGV4 TRAV7 OR1E1 FZD2 SRPRA ROBO4 TRAV27 TRAV29DV5 NUS1 OR51A2 CD3D TNFRSF10C HAVCR1 GPR83 ACVR2A P2RY1
ESRRG TRBD1 FGFR3 KDELR3 OR2M2 LRP8 PLXNB2 CHRNB3 SMO ITGA9 MLNR PTPRS FZD9 OR13A1 COLEC12 PTPRN2 OR52B6 OR2A42 TRBV25-1 OPN4 ADAM22 CD274 TAS2R13 TAS2R19 GCGR
TRAV10 CD79A P2RY8 OR2AG2 OR2B2 OR10AG1 GRIA4 FFAR4 TRHR IL4R OR6C65 TRAV25 TRBJ1-4 GFRAL OPN1MW2 NR0B1 SELPLG CHRNB2 IL10RB GRM3 GLP2R CD46 GFRA2 NR1I2 GPR21
CD300E CLEC9A KLRF2 IL3RA PTPRD CHRND MSR1 ITGB6 RELT OR7A17 OR9Q1 GPR37L1 OR4C46 TREML1 NR2E3 CLEC1B NIPAL4 TRBV28 CHRNA6 OR2J1 TRDV1 KLRC1 TRAV24 OR5L2 FCRL2
OR10X1 EXTL3 TRBV7-1 LPAR6 FOLR3 TRBV10-1 TRGV5 CLEC2A PCDH10 RRH GPR156 NPSR1 PLA2R1 GPR141 MARCO GRM1 TNFRSF8 ADRA2B FCRL4 NECTIN4 NMUR2 OR1M1 TRAV1-2 AVPR1A OR7E24
TAS2R14 NPY5R TACR3 TMEM123 OR1J1 LPAR4 OR4P4 OR4S2 TRGV10 OR4C11 IZUMO1R OR13C2 NMBR TNFRSF19 IFNAR1 GPR135 NR5A2 ZFYVE9 GPRC6A TNFRSF14 OPRK1 UNC5C LDLR TLR4 LMBR1
OR5L1 OR4D2 ACKR3 TRGJ1 VIPR1 GLRA2 CD72 P2RY14 OR2G3 NPFFR1 OR3A1 SLAMF7 KDELR2 TEK GP6 OR5B21 OR6Y1 THRB PLAUR CHRNB1 ITGA11 ADCYAP1R1 EPHA2 TRGV3 PAQR5
RYK HTR2A GABRA3 ITGB5 ANTXR1 NPTXR FCGR1A RNF139 OR2A4 CCR8 TRBV7-7 GPR157 OR5H15 CD27 OR4A16 CXCR4 ADORA2A TLR1 TRAC OR8B12 CLEC12B OXGR1 DCC P2RY2 ADORA1
OR4C5 OR6B1 CLEC12A TRAV23DV6 NTRK3 TRAV22 OR51M1 CD300LB OR6C76 TRAV18 OGFR OR4F17 EPOR GRIN2B FZD5 OR6C68 GABBR2 GRIK1 CX3CR1 OR2F1 CCR2 TYRO3 ADRA1A OR10A7 OR13F1
ACKR5 ESRRA IL15RA TRBV7-9 APLNR OR8B2 TRAV13-2 OR5W2 CXCR6 NR3C2 HTR2B OR2B6 OR4D9 TAS2R60 MRGPRE OR51A7 ITGB4 OR1L6 TLR5 OR6J1 CHRNB4 OR7C1 NCR1 NTSR1 AR
IL17RE TRAV1-1 TRAV40 HYAL2 LAIR1 GRIK3 BSG OR51B5 EPHA7 OR2AE1 OR10A3 CELSR3 CRLF2 LILRB4 NOTCH1 CHRM2 ADGRG2 SEMA4D TRBV10-3 OR56A5 ADGRG4 IL36R TRBJ2-7 ITGA4 HSPA1B
TRAV26-1 CLEC17A OGFRL1 FCER1G OR5H1 OR4X1 OR51B2 OR4F29 TRBV24-1 CHRNA10 PTPRK CLDN1 P2RX4 CRLF1 OR52E5 CD300LG CXCR1 GHRHR P2RX5 OR4N2 S1PR1 TRBJ1-5 OR10G2 OR51G2 OR6N2
IL2RG OR2A5 OR1E2 CD93 GPR84 TRBV5-7 IL1RAPL2 SSTR2 OR10W1 OR2T5 ADGRB2 SLC20A1 LGR4 NPY4R CHRM3 SUSD2 OR51F1 GLRA3 ADGRL4 OR2S2 OR52D1 TRBV5-3 OR6B2 OR14J1 PAQR7
MPL DRD2 ZACN TRBV27 CD300LD NR2F1 ADGRF3 LILRB3 OR5M9 THBD OR8K3 EPHA3 TAS2R41 ITGA1 CLEC4G ICAM1 ACKR1 ADGRG1 SLC22A17 ESR1 IL18RAP TRBV29-1 ESRRB PTGFR GPR33
ITGA7 CD160 TACR1 OR2AT4 TRDD1 GPR42 GPR20 DDR1 OR51I2 GLRA1 OR1J4 OR7G1 PTGER3 AXL ITPR3 TNFSF11 IMPG2 LAIR2 IGF1R MS4A12 NECTIN2 HTR2C OR2A7 NPC1 MAS1
GPR68 IL17RA TLR9 S1PR4 GPR61 ADRA2C EGFR TRBJ2-3 KLRC4 TRAV5 CCKBR TRAV9-2 TAS2R40 OR14K1 ADRB1 FCER2 OR4A5 OR1K1 ABCC9 CD247 PLXNB1 CLEC2D TRBV16 EDAR ACVR2B
ADGRB1 OR2L13 OR5K1 HTR5A GPRC5C MRGPRD OPRL1 TRBV11-1 CDK1 HSPA1A CD5 CHRM5 TREM2 STRA6 OR5A2 OR1D5 KIR3DL2 TRBV5-5 GPR26 OR1L8 KLRF1 OR52B4 OR4K2 IL1RAP ITGAD
GABRA1 ADGRF4 TRBV6-5 OR2A1 OR9G1 LAMP1 TRAV16 OR4D10 OR4M2 TRBV6-8 OR1L3 GABRA6 OR52R1 TREML2 KLRG1 GPR27 P2RX7 GPR174 OR2G2 MRGPRF TRBV17 OR4C6 GPR63 GPR78 ADIPOR2
ITGA6 OR11L1 TRAV38-1 TNFRSF13B ADGRG5 OR14I1 TRAV12-3 OR4C16 LILRA1 THRA CD80 TRAV8-3 OR51L1 IL18R1 OR51E1 INSR PLXND1 OR6C1 SRPRB SCARB2 GPR146 LRP1 DDR2 AHR CD300C
MERTK OR5J2 BTLA HTR1E PHB2 CD28 HTR7 MRC2 CHRNA3 OR9I1 IL1R2 CD302 TRBV12-3 TREM1 ZP3 ROBO1 IL12RB1 KIR3DL1 OR5I1 GRM5 OR12D3 OR52N4 LILRA5 OR52E8 LTBR
TNFRSF11B OR4C13 CD44 NPR2 OR4K5 GPR12 OR5A1 ADRA2A NPR3 OR5D14 ITGAM TRBV14 ADRA1D RTN4RL2 VIPR2 TRBV12-5 XCR1 MS4A4E OPN1LW OR2L2 ERBB2 GPR148 OR2J2 MMD2 ITGAX
MS4A6A PPARD RXFP4 HRH3 PTPRM TRBJ1-2 OR6N1 ANTXR2 GRIN2C MAS1L ITGAE SCARF2 OR10A4 CD200R1 OR10H2 OR8H3 OLR1 OR4M1 AMHR2 TNFRSF11A PGRMC1 OR51E2 ACVRL1 OR8U3 OR52J3
ACVR1C NR2C1 EPHB1 LILRA4 LRP3 MTNR1A OR13C8 FPR1 MTNR1B P2RY6 TNFRSF1A ITGA3 OR10G7 OR10G9 OR5D18 IL20RA HCRTR1 OR2T11 PILRA MS4A2 OR6C75 CD200R1L VDR P2RY13 OR5V1
ADGRG6 TRGV9 LEPR MS4A4A TAS2R43 OR5B12 ACKR4 ADGRA1 OR8J1 PLXNB3 HRH2 HTR3C OR7A5 OPN5 GFRA3 OR1L4 TRBV6-6 CSF2RB TLR10 LSR UNC5B NMUR1 FCGRT OR10G8 CALCRL
KDR TAS2R8 CHRNA2 OR6M1 TAS2R4 TRAV34 NCR3 IL13RA1 TRGV1 HRH1 TLR8 FZD8 KIR2DL4 OR4F3 P2RX1 OR10H3 FGFR4 FLT3 FZD3 TRAV12-2 OR51A4 TAS2R42 OR4N5 GPR15 PTGIR
OR2F2 OR52A1 NOTCH3 OR4D1 GPR143 TRBV5-1 OR4M2B ITGA8 OR2AG1 OR10J1 P2RY12 TRBV9 TRAV8-4 FCGR3A MC2R SLC1A5 TRBV7-2 NR3C1 PTH1R LRP5 KDELR1 OPN1MW DNER MST1R OR4E1
GPR150 FCER1A OR1C1 MS4A15 PDCD1LG2 PLXNC1 OR5AP2 TAS2R10 GABRB1 CLEC5A ITGA2B ADGRD1 TMEM219 GABRA2 LHCGR OR2W3 KLRC3 ADGRG3 TNFRSF10D TAPT1 FCRL3 EFNB3 BMPR1B OR2D3 ADGRE5
F11R GRIK4 OR4F21 TRBV6-3 CCR3 IL2RA ROR1 CASR SSTR1 EDA2R HTR6 GPR37 GPRC5B NGFR OR1I1 MRGPRX2 OR52N1 TRAV21 TRAV8-1 ADGRL3 RET NR2F6 OR52B2 FZD10 TAS2R3
OR8H1 PROKR1 OR6B3 FGFR1 CLDN9 TAS2R1 C5AR1 EPHA10 CR2 GRM8 OR2C1 P2RY4 NETO1 ANXA9 TRBC2 OR52L1 OR4D11 CLEC7A BMPR2 OR5B2 CD300LF CD3G GABRA5 CRHR1 MS4A6E
TAAR2 LRP12 CCKAR PRLHR ADGRE1 GRID2 ASGR2 MRGPRG LTB4R ADRA1B OR51B4 MPIG6B EPHB3 OR9Q2 TRAJ3 MS4A3 OR10G3 GYPA ADGRA2 OR52M1 OR1D2 HCAR3 DRD5 ERBB4 TRBV11-3
OR4N4 NR2E1 CSF3R LRP11 OR8J3 BMPR1A OR13C5 GPR31 OR5P3 GPR158 ADORA3 NECTIN1 NPBWR1 OR10T2 GRIA1 ASGR1 GPR25 CCR5 CLEC4M IL6ST OSCAR OR56A4 CRHR2 GLRB MRGPRX3
IL21R OR5M10 RYR3 TRAV8-6 RARG RXFP1 CELSR2 BCAM TRBJ1-1 GHR LPAR1 GPR65 TAS1R1 GPR6 OR1J2 OR51S1 OR4C15 OR10AD1 ITGA5 TNFRSF21 SORL1 NISCH NR0B2 RTN4R OR5D13
CHRNA5 IGF2R FCGR2B GPR35 GPRC5A CD7 SSTR4 OR52E6 GPR151 PKHD1 NPY4R2 DRD4 UTS2R CD38 OR13H1 GPR4 OR2T35 MCHR2 ROS1 F2R OR52K1 HCAR2 TRDJ1 OR13J1 UNC5A
IGSF8 TRBV5-4 TRBJ2-1 TRAV38-2DV8 EDNRB ANXA2R SSTR3 IL22RA1 ADGRE3 FPR2 GRID1 OR6K2 OR52I1 VN1R1 PTPRO NR1D1 OR6S1 FZD4 FLVCR1 UNC5D OR52E2 OR2T2 TRBV20-1 PAQR8 GPR149
OR2M4 OR6F1 ITGB8 TNFRSF17 GRIN3B LY75 TRAV20 OR5H2 TRBV2 CMKLR1 TLR3 VN1R4 IGFLR1 ACKR2 INSRR SLC52A1 SLAMF6 OR4C3 TAS1R2 NOTCH2 OR56B1 OR2T27 OR6C3 CHRNA9 GPR17
EPHA1 OR4A47 OR51Q1 CCR10 TRAJ42 OR4K14 EDNRA FLT1 GPR52 OR8H2 TARM1 CLEC4F PTGER4 MC4R OR13C9 OR8D4 OR8A1 TLR6 TNFRSF18 GPR45 PAQR6 TAS2R39 OR6C70 PTPRF TRBV3-1
OR2Z1 TRBV6-4 KLRK1 OR2T12 AVPR2 SCARF1 IL1RAPL1 NR4A3 PTPRR LPAR5 NR6A1 OR51D1 AMFR NPY1R TRAV26-2 OR2T29 CCR6 GRM4 CD55 OR10A2 PTCH2 OR1G1 OXTR OR10Q1 IL10RA
OR12D2 CD36 TRAV36DV7 OR52A5 HCRTR2 PTCH1 OR5K2 OR56A3 F2RL1 OR5M1 OR4F15 GPR39 GPR82 ADORA2B IL31RA EPHA4 OR10H5 TRAV4 ITGB3 TSPO FSHR PPARG CCR4 TSPO2 OR51I1
LILRA6 GPR55 OR7D4 TAS2R50 MC5R OR14A16 TRBV7-3 NCR2 RAMP2 SUCNR1 TRGV11 LILRB2 OR10A6 OR5H14 ADGRF1 GPER1 OR5M11 ADGRV1 EPHA6 FAS RXRA OR6K3 GRIA3 RORC RORB
OR5P2 CD81 OR56B4 ADGRF5 CD209 GPR173 GPR176 TRBV19 OR2M3 P2RX6 NPFFR2 TRGV8 PTGDR ITGA10 HTR3D CCR7 NTRK1 MET FZD1 AGTR1 GHSR OR1Q1 F2RL2 GPBAR1 IL12RB2
TAS2R30 LBR IL13RA2 BDKRB1 OR2L5 SCARB1 ITGAV OR2B11 LDLRAD3 IGSF1 TAAR8 TRBV5-6 OR5T1 CYSLTR1 BRS3 AGTR2 ABCC8 OR2A2 OR2K2 TRBV12-4 TLR2 HTR1A PROKR2 PLSCR1 OR2W1
TRAV39 NR5A1 PLXNA3 PTPRN PGR OR6C74 AVPR1B CR1 HTR4 ACVR1B GRIK2 TRAV41 TRBV7-4 GABRB3 PPARA MC3R OR8I2 TAAR9 GPR142 TOMM22 SLC10A1 NETO2 THRAP3 OR2T3 OR4D5
ACE2 HCAR1 IL17RC NPR1 OXER1 OR2M7 OR2A12 OR2V1 VLDLR OR2V2 CNR1 HRH4 OR10C1 OR5K4 LYVE1 GALR1 GNRHR DPP4 OR52N5 OR4K17 LMBR1L ITGB2 FCGR3B GABBR1 RTN4RL1
CUL5 OR4C12 MS4A10 GRPR ADIPOR1 OR5B17 OR13G1 TRAV3 TGFBR1 CD84 TRBV4-2 OR4L1 CSF2RA EPHA5 LGR5 OR7C2 TRDV3 OPRD1 TRBV30 GIPR FCRL1 CD4 CCRL2 MS4A7 FCGR2A
DRD1 FGFRL1 OR13C4 OR8K1 SCARA5 TAAR6 TAS2R20 TSHR PTK7 TRAV8-2 FCAMR QRFPR TACR2 SIGMAR1 TRDV2 CD3E STAB2 RAMP1 LDLRAD1 OR9A2 CSF1R GRIK5 OR5H6 OR5K3 ADGRG7
DRD3 NR1H3 OR8G1 HNF4A ADGRB3 OR5AU1 HTR1F ROBO2 RARB IFNGR2 NR2C2 TAS2R9 ROBO3 APOBR LPAR2 TAS2R5 OR1A2 TRBV13 ITPR2 GPR101 TRBC1 IL2RB KLRB1 GRM2 SSTR5
OR4N4C LDLRAD2 OR52K2 TRAV17 CD86 MMD OR2T6 OR1F1 MOG TRAV13-1 OR10Z1 CCR9 OR10K2 TIE1 TRAV2 FCRL5 NPY2R MS4A8 EFNB2 TRAV6 RORA FCMR OR5C1 OR6C4 BDKRB2
ADRB3 ADRB2 PTAFR OR2B3 PVRIG KIR2DL1 TRBV18 PTPRU GPR85 HNF4G FPR3 OR8B4 PTGER2 MS4A5 PTCRA IDE MRGPRX1 CXCR3 OR52W1 S1PR3 CHRM1 OR2T8 OR8B3 ADGRE2 OR5AK2
OR5D16 CNTFR CD226 CHRNE SLC7A1 TAAR1 ILDR1 OR10G6 GPR50 IGSF11 GPR161 OR51G1 GPR160 GPR162 LRP1B HBEGF GUCY2C CDHR1 OR2D2 MC1R TNFRSF25 SLC20A2 OR4K1 GPRC5D OPN1SW
OSMR MRC1 GPR18 TNFRSF12A OR8D1 CELSR1
